PMC11481653-mmc33.pdf-141-CEBPD_CEBPD
Homo sapiens, Harmonizome dataset Rummagene Transcription Factor Associations 2026

Study: PMC11481653
Set type: transcription factor
Association: gene-transcription factor associations from automated text-mining of biomedical literature
Measurement: association by text-mining

Genes (10):
- IER3 (immediate early response 3)
- ALKAL2 (ALK and LTK ligand 2)
- FLRT2 (fibronectin leucine rich transmembrane protein 2)
- LGR4 (leucine rich repeat containing G protein-coupled receptor 4)
- STC1 (stanniocalcin 1)
- GOLM1 (golgi membrane protein 1)
- GPNMB (glycoprotein nmb)
- TMEM97 (transmembrane protein 97)
- EIF1 (eukaryotic translation initiation factor 1)
- ANGPTL1 (angiopoietin like 1)
